metanephric mesenchymal cell proliferation involved in metanephros development
Bos taurus, Gene Ontology annotations

The multiplication or reproduction of cells, resulting in the expansion of a metanephric mesenchymal cell population.

Identifier: GO:0072136
Parent terms: is a kidney mesenchymal cell proliferation; is a cell proliferation involved in metanephros development; part of metanephric mesenchyme development
Aspect: biological process
Evidence codes: IEA electronic annotation

Genes annotated directly (2):
- BMP7 (bone morphogenetic protein 7): involved in, IEA
- SHH (sonic hedgehog signaling molecule): involved in, IEA
